Compound: METHARBITAL
Species: Homo sapiens
Database: Probes & Drugs

Targets (20):
- CHRNA4 (cholinergic receptor nicotinic alpha 4 subunit): antagonist
- CHRNA7 (cholinergic receptor nicotinic alpha 7 subunit): antagonist
- GABRA1 (gamma-aminobutyric acid type A receptor subunit alpha1): positive allosteric modulator; drug target
- GABRA2 (gamma-aminobutyric acid type A receptor subunit alpha2): positive allosteric modulator; drug target
- GABRA3 (gamma-aminobutyric acid type A receptor subunit alpha3): positive allosteric modulator; drug target
- GABRA4 (gamma-aminobutyric acid type A receptor subunit alpha4): positive allosteric modulator; drug target
- GABRA5 (gamma-aminobutyric acid type A receptor subunit alpha5): positive allosteric modulator; drug target
- GABRA6 (gamma-aminobutyric acid type A receptor subunit alpha6): positive allosteric modulator; drug target
- GABRB1 (gamma-aminobutyric acid type A receptor subunit beta1): positive allosteric modulator; drug target
- GABRB2 (gamma-aminobutyric acid type A receptor subunit beta2): positive allosteric modulator; drug target
- GABRB3 (gamma-aminobutyric acid type A receptor subunit beta3): positive allosteric modulator; drug target
- GABRD (gamma-aminobutyric acid type A receptor subunit delta): positive allosteric modulator; drug target
- GABRE (gamma-aminobutyric acid type A receptor subunit epsilon): positive allosteric modulator; drug target
- GABRG1 (gamma-aminobutyric acid type A receptor subunit gamma1): positive allosteric modulator; drug target
- GABRG2 (gamma-aminobutyric acid type A receptor subunit gamma2): positive allosteric modulator; drug target
- GABRG3 (gamma-aminobutyric acid type A receptor subunit gamma3): positive allosteric modulator; drug target
- GABRP (gamma-aminobutyric acid type A receptor subunit pi): positive allosteric modulator; drug target
- GABRQ (gamma-aminobutyric acid type A receptor subunit theta): positive allosteric modulator; drug target
- GRIA2 (glutamate ionotropic receptor AMPA type subunit 2): antagonist
- GRIK2 (glutamate ionotropic receptor kainate type subunit 2): antagonist
